# Unilateral cleft palate

Organism: Homo sapiens
Source: Human Phenotype Ontology gene annotations

Genes with this phenotype in their diseases (25):
- ARHGAP29 (Rho GTPase activating protein 29): Cleft lip/palate (ORPHA:199306, frequent)
- BMP4 (bone morphogenetic protein 4): Cleft lip/palate (ORPHA:199306, frequent)
- SUMO1 (small ubiquitin like modifier 1): orofacial cleft 10 (OMIM:613705, 1/1)
- CDH1 (cadherin 1): Cleft lip/palate (ORPHA:199306, frequent)
- RIC1 (RIC1 partner of RAB6A GEF complex): Cleft lip/palate (ORPHA:199306, frequent)
- COBLL1 (cordon-bleu WH2 repeat protein like 1): Cleft lip/palate (ORPHA:199306, frequent)
- AMOTL1 (angiomotin like 1): craniofaciocardiohepatic syndrome (OMIM:621192, 4/4)
- EXOC3L2 (exocyst complex component 3 like 2): brain malformation renal syndrome (OMIM:620943, 1/4)
- HYAL2 (hyaluronidase 2): Muggenthaler-Chowdhury-Chioza syndrome (OMIM:621063, 4/13)
- MED12 (mediator complex subunit 12): cholestasis-pigmentary retinopathy-cleft palate syndrome (OMIM:301068, 1/4)
- MED16 (mediator complex subunit 16): Guillouet-Gordon syndrome (OMIM:621220, 1/1)
- MSX1 (msh homeobox 1): Cleft lip/palate (ORPHA:199306, frequent)
- KAT5 (lysine acetyltransferase 5): neurodevelopmental disorder with dysmorphic facies, sleep disturbance, and brain abnormalities (OMIM:619103, 1/3)
- PTCH1 (patched 1): holoprosencephaly 7 (OMIM:610828, 1/4)
- IRF6 (interferon regulatory factor 6): Cleft lip/palate (ORPHA:199306, frequent)
- NECTIN1 (nectin cell adhesion molecule 1): Cleft lip/palate (ORPHA:199306, frequent)
- PDGFRA (platelet derived growth factor receptor alpha): Cleft lip/palate (ORPHA:199306, frequent)
- ASXL1 (ASXL transcriptional regulator 1): Bohring-Opitz syndrome (OMIM:605039, 1/7)
- GDF11 (growth differentiation factor 11): vertebral hypersegmentation and orofacial anomalies (OMIM:619122, 2/6)
- DLG1 (discs large MAGUK scaffold protein 1): Cleft lip/palate (ORPHA:199306, frequent)
- DHRS3 (dehydrogenase/reductase 3): craniosynostosis-scoliosis syndrome (OMIM:621499, 1/9)
- CDH11 (cadherin 11): Branchioskeletogenital syndrome (ORPHA:1299, very frequent)
- ARHGEF38 (Rho guanine nucleotide exchange factor 38): Cleft lip/palate (ORPHA:199306, frequent)
- TP63 (tumor protein p63): Cleft lip/palate (ORPHA:199306, frequent); orofacial cleft 8 (OMIM:618149, 1/1)
- DLX4 (distal-less homeobox 4): Cleft lip/palate (ORPHA:199306, frequent)

Identifier: HP:0100334
Synonyms: One sided cleft palate; Unilateral palatoschisis
Parent terms: is a Non-midline cleft palate
